GO term: L-methionine biosynthetic process
Species: Drosophila melanogaster
Database: Gene Ontology annotations
Description: The chemical reactions and pathways resulting in the formation of L-methionine, the L-enantiomer of (2S)-2-amino-4-(methylsulfanyl)butanoic acid.
Identifier: GO:0071265
Synonyms: L-methionine anabolism; L-methionine biosynthesis; L-methionine formation; L-methionine synthesis
Parent terms: is a sulfur amino acid biosynthetic process; is a L-methionine metabolic process; is a aspartate family amino acid biosynthetic process
Child terms with annotated genes: L-methionine salvage (1)
Aspect: biological process
Evidence codes: IBA biological aspect of ancestor; IEA electronic annotation; ISS sequence or structural similarity

Genes annotated directly (4):
- Bhmt (Betaine-homocysteine S-methyltransferase): involved in, IBA
- CG10621 (uncharacterized protein): involved in, IBA
- CG14882 (uncharacterized protein): involved in, ISS; IEA
- CG7560 (uncharacterized protein): involved in, IBA

Further genes annotated to more specific terms (1):
Adi1
